# regulation of phospholipid metabolic process (GO:1903725)

Organism: Homo sapiens
Source: miEAA, GO Annotations indirect mature

microRNAs (1):
hsa-miR-26b-5p
